GO term: mannose transmembrane transport
Species: Sus scrofa
Database: Gene Ontology annotations
Description: The process in which mannose is transported across a lipid bilayer, from one side of a membrane to the other. Mannose is the aldohexose manno-hexose, the C-2 epimer of glucose. The D-(+)-form is widely distributed in mannans and hemicelluloses and is of major importance in the core oligosaccharide of N-linked oligosaccharides of glycoproteins.
Identifier: GO:0015761
Parent terms: is a hexose transmembrane transport
Aspect: biological process
Evidence codes: IEA electronic annotation

Genes annotated directly (1):
- SLC5A10 (solute carrier family 5 member 10): involved in, IEA
